Organism: Homo sapiens
Source: Harmonizome dataset TISSUES Experimental Tissue Protein Expression Evidence Scores
Set type: tissue
Association: protein-tissue associations by integrating evidence from experimental studies
Measurement: association by data aggregation

Genes (555):
EEF2 TOMM20 MBP ATP1A3 UBC GDI1 UBB CKMT1B RPL4 CST3 PTGIR CKB ATP1B2 EEF1A2 MEG3 ARF3 RPL10 SNAP25 FUS STXBP1 ALDOC S100B PLP1 NPM1 STX1B
ZIC1 DLG4 HSPA8 FABP7 CBLN1 GBX2 GFAP ATP5F1B RPL41 NUCLEOLIN HPCAL4 CUTA ZNF207 CHAMP1 SON NBEA GLUD2 PDIA3 MUC2 FGL2 HOMER3 KHNYN PPP1R9B H2AC12 CELF2
SLMAP ERG28 MADD CLU PCDHB6 PTMAP7 CFL1 ATP6V0E2 TMEM145 NDRG2 NDRG3 NDRG4 SRSF5 SRSF6 SRI NHP2 AKAP1 PCLO NRN1 CFL2 CRYAB SLC6A1 SEPTIN4 SEPTIN3 QRICH1
ST13 SPOCK2 ATP6V1F MLLT11 INHBB GOLGA7 PTMS TRAP1 RAD23A ATP6V1B2 CA11 EIF5 ARL17A PSIP1 SCAF8 COA3 CA8 ALYREF VAMP2 PLEKHB1 WASF3 HECTD4 ATN1 TOB1 ATP1B1
RPL27A NDUFA8 PPP1R8 TPM4 PER3 PNRC2 GNAO1 GAPDH EIF4G2 OBSCN-AS1 ZNF518B PCDH9 RPL34 RPL32 ATF4 GPI INA BSG GABRA6 GABRA1 MARCHF6 LUC7L3 TIAM1 NF1 DYNC1H1
MTSS2 PNMA1 RUNDC3A C17orf58 CAPNS1 QKI SLC25A3 RTN4 KPNB1 RTN3 PSMC5 ALS2 RPL13A APEX1 KMT2A KMT2E HEXIM1 RAB3A CHGB PNISR CLPTM1 CACNA1A PJA2 PAX6 KCNJ3
UNC13A NUP210L RAMAC DDX17 TSPAN7 HSP90AA1 HSPA9 FOXC1 ZNF609 TMSB4XP4 RPS4X SLC25A6 KIF5A KIF5B KIF5C USP48 RPS5 RPS3 SCAMP5 LY6E BHLHE41 PABPC1L2A WBP11 ARL8A CNTN1
UNC80 TUBA4A SYT11 ATP6V1G2 RTL8C PRPF38B GPM6B DYNLRB1 MAP6D1 NCDN RPS2 RPS9 CADM3 PIP5K1C ZIC2 APLP2 PRRC2C PRRC2B C1GALT1 NTM SPTAN1 EIF4B PI4KA BLCAP ALDOA
BTBD3 TPT1 PEA15 SPCS2 RPL29 RPL28 RPL26 RPL21 TRIM37 GTF2I SLC1A3 CREBBP GOT2 STMN3 TECR SUMO3 ZNF195 PDS5B NFIX SLC22A17 RAB11B MRFAP1 ZBTB18 PARK7 AP2M1
AGT ARF1 CLIP3 ARGLU1 ARHGAP5 TMSB4XP8 HSP90AB1 PA2G4 POLR2A EIF4A2 RRAGA RPS18 HBA2 MED13L ATP9A CLTC TMEM59L AAK1 ATP6AP1 ACOT7 GABRB2 TENT4A PCDHB14 RPS11 RPS16
RPS15 SUMO2 ZIC3 BPHL LENG8 GABARAPL3 GMPS CLSTN1 CLSTN3 ATP2B2 PABPC1 IDS MON1A TMEM178A RMND5A AP3B2 SRP9 TRIR PCBP1 PCBP2 MIR1244-1 CDK9 PRKCZ RPL15 RPL13
RPL18 NSF UBXN7 BTBD8 ADAR SF3A1 SNCA PRRT2 HNRNPA2B1 HIVEP2 TRAPPC1 RPS29 TMBIM6 TMSB4X COX6A1 NREP MAB21L1 CBX6 SLAIN1 HNRNPU HNRNPK FASN HNRNPM HNRNPC CALB2
RPS20 RPS23 RPS26 UBTF COPS5 MDGA1 ENO2 DNASE1L1 WBP2 SNCB DDX24 CALB1 RPL37A NRIP2 LYL1 OGT CLDND1 NIPAL3 SERINC3 CAMTA2 TUBB HDAC2 STXBP5L SYN1 UBE2L3
ZC3H13 ZC3H18 GRINA PSAP LRPAP1 PNN APP PMS2P5 PAGR1 PSMD4 SV2B SV2A RPL8 RPL9 RPL6 RPL5 SCD RIMS1 ITM2B VPS52 PCP2 CNKSR2 HSPA1A LAPTM4A FTH1
SYNE1 BRD2 SIRPA SLC36A1 NLGN2 KCNA1 FTL BEX3 ABLIM1 FAIM2 TRMT112 RTN1 HPCA KCTD12 TUBA1A EEF1A1 CALR TRIM9 GABBR1 SHANK1 KIDINS220 NR1D1 CALM2 CAMKK2 LPCAT1
PDK2 ATP5F1C SNAP91 SLC17A7 RPL12 SYT4 SYP ENO1 MAP1A MAP1B PFN2 DCXR THRA CNBP AGAP4 YWHAH YWHAE PLD3 PPIA SRSF11 DCTN2 HNRNPL GOLGB1 MAP2 CAMLG
YY1AP1 MAPT TSPYL1 KLC2 USP11 TLE5 FAT2 TMEM242 MARCHF10 H1-4 SMARCC2 SLC38A2 VSNL1 UBA52 HNRNPA0 HNRNPA1 TPI1 UBA1 PHF23 AARS1 KRABD3 PPIP5K1 CLASP2 SPARC CIRBP
CSNK2B FXYD1 GPRC5B RCN2 RHOB NPR3 PVALB SUGP2 WAC RPL37 EIF4EBP2 NRG4 NEFH RBM8A ADAM22 NXF1 KCTD2 GATM SS18L2 UCHL1 RAB7A APLP1 HOXD11 KIF1A KIF1B
NEUROD1 NEFL RPL31 ANK2 ANK3 RAC1 TUBG1 NPTX1 MTURN TTC3 CDK16 RAB3IP ROGDI NAPA SLC35B2 PMS2P1 RPS3A CPSF6 MDM2 MLF2 DPYSL2 ATP1A1 EZH1 NDUFB8 ANKRD40
KANSL1 CDK5R1 SH3GL2 POFUT4 TNFSF4 TPPP PEG3 ATP2A2 GAP43 MTCL1 ATP1A2 MTA1 HMGB1 SRRM1 ATP5PD ME2 ATP5F1D CPE MIA3 CMTM2 BARHL2 KARS1 SEC22B ATP5IF1 PRNP
CFAP95 PRPF8 NAP1L2 MRPS22 CHN2 CCSAP SRRM2 PKD1 PEG10 H3-3B H3-3A ATP6V0A1 ATP5F1A CITED2 LMNA MARCKS RUNX1T1 SPTBN1 APOE PREPL NAP1L3 NAP1L5 CANX MRFAP1L1 PKM
H3-4 ATP6V0C NONO EIF3C NCAM1 ARL6IP5 ARL6IP1 MAPK8IP3 PRKAR1A PTPN2 BTF3 CCNI FGF17 TIMM10B PURA ASH1L DTX2P1-UPK3BP1-PMS2P11 PTGDS ANKRD36 AK1 USP22 ERP29 TIMP4 DDX5 SF1
PAFAH1B1 ACTB NAE1 ZNF532 ST18

Gene list: cerebellum
A large dorsally projecting part of the brain concerned especially with the coordination of muscles and the maintenance of bodily equilibrium, situated between the brain stem and the back of the cerebrum , and formed in humans of two lateral lobes and a median lobe. (BRENDA Tissue and Enzyme Source Ontology, BTO_0000232)
